Relations of Homo sapiens NMNAT3 in MSigDB transcription factor motif sets, through Pathway Commons

NMNAT3 has its expression controlled by GFI1; HOXA9; MECOM; MEIS1; ONECUT1; STAT4; STAT5A.